GO term: positive regulation of muscle atrophy
Species: Macaca mulatta
Database: Gene Ontology annotations
Description: Any process that activates or increases the frequency, rate or extent of muscle atrophy.
Identifier: GO:0014737
Parent terms: is a regulation of muscle atrophy; is a positive regulation of muscle adaptation
Regulates: positively regulates muscle atrophy
Aspect: biological process
Evidence codes: IEA electronic annotation

Genes annotated directly (2):
- FOXO3 (forkhead box O3): involved in, IEA
- MYOG (myogenin): involved in, IEA
